Organism: Bos taurus
Source: Gene Ontology annotations
Aspect: biological process
Evidence codes: IBA biological aspect of ancestor; IEA electronic annotation; ISS sequence or structural similarity

Genes annotated directly (2):
- SESN2 (sestrin 2): involved in, ISS; IBA
- SESN3 (sestrin 3): involved in, IBA

Genes annotated directly: involved in, IEA (8):
SAR1A, ATF2, RNF167, LARS1, SAR1B, MTOR, RRAGB, RRAGD

GO term: cellular response to leucine starvation
Any process that results in a change in state or activity of a cell (in terms of movement, secretion, enzyme production, gene expression, etc.) as a result of deprivation of leucine.
Identifier: GO:1990253
Parent terms: is a cellular response to amino acid starvation
